Relations of Homo sapiens USP44 in curated interaction databases, through Pathway Commons

USP44 interacts with AURKA (BioGRID) [PMID 33669244]; AXIN1 (BioGRID) [PMID 32285989]; CETN1 (BioGRID) [PMID 32076268]; CETN2 (IntAct/BioGRID) [PMID 19615732, 27880911, 28514442, 32076268, 33961781]; CETN3 (BioGRID) [PMID 32076268]; DLX1 (BioGRID) [PMID 32076268]; DLX2 (BioGRID) [PMID 32076268]; DLX5 (BioGRID) [PMID 32076268]; DLX6 (BioGRID) [PMID 32076268]; EZH2 (BioGRID) [PMID 29669287, 30622230]; FOXP3 (IntAct/BioGRID) [PMID 32644293]; GATA6 (BioGRID) [PMID 32076268]; H2BC1 (BioGRID) [PMID 27880911]; H2BC3 (BioGRID) [PMID 32934196]; HDAC3 (BioGRID) [PMID 27880911, 32076268]; HOXA13 (BioGRID) [PMID 32076268]; HOXB6 (BioGRID) [PMID 32076268]; HOXD13 (BioGRID) [PMID 32076268]; KRR1 (IntAct/BioGRID) [PMID 19615732]; MRPL23 (IntAct/BioGRID) [PMID 19615732]; MRPL40 (IntAct/BioGRID) [PMID 19615732]; MRPL53 (IntAct/BioGRID) [PMID 19615732]; MRPS21 (IntAct/BioGRID) [PMID 19615732]; NCOR1 (BioGRID) [PMID 27880911, 32076268]; NCOR2 (BioGRID) [PMID 27880911, 32076268].
USP44 interacts with NGB (BioGRID) [PMID 31405213]; NUP43 (BioGRID) [PMID 26912792]; POLR2G (IntAct/BioGRID) [PMID 19615732]; POU5F1 (IntAct) [PMID 20505756]; PSMC1 (BioGRID) [PMID 27880911]; PSMC2 (BioGRID) [PMID 27880911]; PSMC4 (BioGRID) [PMID 27880911]; PSMC5 (BioGRID) [PMID 27880911]; PTTG1 (BioGRID) [PMID 28938551]; SARS2 (IntAct/BioGRID) [PMID 19615732]; SATB1 (BioGRID) [PMID 32076268]; SATB2 (BioGRID) [PMID 32076268]; SOX2 (BioGRID) [PMID 34732716]; TBL1X (BioGRID) [PMID 27880911, 32076268]; TBL1XR1 (BioGRID) [PMID 27880911, 32076268]; TBL2 (IntAct/BioGRID) [PMID 19615732]; TCOF1 (IntAct/BioGRID) [PMID 19615732]; USP49 (IntAct/BioGRID) [PMID 19615732, 32076268]; USP7 (BioGRID) [PMID 32644293]; WDR5 (BioGRID) [PMID 32076268, 36483601].